Organism: Homo sapiens
Source: MSigDB 2026.2.Hs, GO biological process

Members (5):
- ESR1 (estrogen receptor 1)
- GCH1 (GTP cyclohydrolase 1)
- INS (insulin)
- RFK (riboflavin kinase)
- SIRT3 (sirtuin 3)

Gene list: GOBP_POSITIVE_REGULATION_OF_OXIDOREDUCTASE_ACTIVITY
positive regulation of oxidoreductase activity
Exact source: GO:0051353
